Organism: Caenorhabditis elegans
Source: GTRD 18.06 (part 2 of 2)
Method: at least one ChIP-seq meta-cluster of the factor in the promoter, -1000 to +100 bp from the transcription start site

Bound genes, continued:
nhl-2, cyn-11, R12E2.17, nog-1, snpc-3.4, brd-1, K05C4.7, F22D6.8, Y18H1A.8, H13N06.10, F07E5.5, 21ur-4781, cup-5, T24B8.21, rnp-5, him-10, F54C4.4, cnk-1, F54D11.4, C30C11.14, 21ur-3402, Y49E10.16, smc-6, Y38A10A.7, hpr-17,
coh-1, lpd-7, syf-3, W03A5.2, eco-1, rab-11.1, lin-3, C34C12.2, F01G4.4, R10D12.13, C02F4.11, Y49F6B.9, W04B5.5, hgap-1, rrsr-1, nep-18, grd-6, F28C1.12, alg-5, C09H10.13, spat-1, W01D2.7, C16C10.13, cdgs-1, hsr-9,
emb-5, C06A6.11, hyls-1, Y37E11AL.3, K09E9.3, mpz-5, rpl-23A.2, T08B2.4, C45G9.2, crn-1, snr-5, F08F3.8, F44B9.8, ngat-1, clp-8, zig-11, nstp-10, fbxa-3, rps-21, C03B8.3, hpo-32, tmed-1, F54E7.10, F30F8.10, ptp-1,
D1007.20, ZK512.4, mev-1, cup-15, unc-59, ZK1067.3, Y25C1A.8, F44G4.3, C49A9.10, 21ur-4044, ehs-1, ncap-1, teg-1, cmtr-1, bud-31, rga-4, ufd-2, rsp-8, rpl-6, C15F1.14, dhc-1, F53H1.4, 21ur-12120, hira-1, exos-9,
F13B12.1, B0280.9, VF15C11L.1, pqn-87, T11G6.2, pinn-1, metr-1, cap-1, csn-3, C09E7.7, F26A3.7, 21ur-15059, 21ur-10216, clh-5, atl-1, arx-2, frl-1, 21ur-3745, enee-1, W01G7.4, 21ur-13894, ZK1098.3, snpc-1.1, F12F6.8, F08D12.12,
K11D9.7, math-33, pbrm-1, cct-6, itsn-1, 21ur-13226, act-4, vps-2, F08G2.16, F12F6.13, C34D4.4, F18E2.9, hcf-1, drp-1, umps-1, zipt-11, Y39E4B.5, T06E4.5, 21ur-1389, egg-2, ZC434.4, R08D7.4, mir-354, magu-1, meg-3,
rpb-11, spas-1, vps-32.1, C55A6.10, Y17G9B.5, ZK1127.5, rae-1, linc-8, F41H10.3, F54H12.9, noca-1, sumv-1, F29A7.6, lst-6, Y73E7A.6, C07D8.6, sid-1, rpt-2, F22D6.14, Y43F8C.7, VY10G11R.1, cct-8, ced-2, ced-5, icd-2,
mep-1, snrp-3, zipt-9, hat-1, gcy-8, coh-3, acs-19, 21ur-4156, xpb-1, R12E2.18, F46E10.14, mrpl-44, orai-1, mrpl-12, rpt-5, spop-1, F29A7.3, manf-1, tsen-34, Y69A2AR.t2, figl-1, vnut-1, mut-15, zfr-1, F56H11.11,
gsa-1, F32H2.10, snr-4, daz-1, anr-14, skr-18, eri-5, gfi-3, cwf-19L1, F49C12.9, drh-3, acl-6, C29E4.12, Y60A3A.8, lea-1, dpy-26, cdt-1, W10C8.8, H09I01.2, alh-9, B0412.6, lin-54, ubc-6, C13G3.6, F54A3.6,
M03C11.3, F48E8.8, aly-3, C47D12.2, orc-3, gon-4, Y82E9BR.3, C37H5.15, C06A1.4, Y71H2AM.20, sls-2.14, farl-11, cel-1, rps-23, cnep-1, tag-340, 21ur-9313, ZK512.8, 21ur-13014, lhgd-1, fbxa-43, C13B4.1, mrps-9, hsp-90, R10E11.10,
R05F9.9, dhs-1, K08A2.14, T05A6.9, phf-14, pqn-70, F23F12.3, tasp-1, Y48E1C.1, ldp-1, Y48G1C.12, idh-1, pabp-2, lin-12, hsp-1, Y75B12B.11, hex-3, 21ur-11622, usp-14, rpl-18A, R10E11.12, T04C12.18, lmtr-3, aco-2, rbm-12,
21ur-11529, rpn-13, F53H2.4, F48C1.6, ubc-3, szy-20, ttll-4, acs-1, gclm-1, mog-5, pch-2, H20J04.6, zhit-3, Y75B8A.56, cec-4, ecps-1, C04A11.2, Y53G8AR.8, T01C3.2, ent-2, rsl-24D1, Y73F8A.26, ccdc-12, mtg-1, rfc-4,
lin-13, K04D7.17, alg-2, rpb-8, rps-5, dpm-3, clpf-1, C24H12.4, T09B9.4, F22E5.9, F23H11.5, ekl-4, 21ur-11898, hmg-4, sptf-3, sly-1, zip-4, T25D1.3, bli-6, Y75B8A.31, taf-6.2, R10E4.1, F09C8.3, C14B1.7, puf-9,
K01G5.10, F54D12.13, toe-2, akir-1, rotr-1, F39B2.3, gpr-1, btf-1, sdhd-1, Y51H7BM.2, wee-1.3, 21ur-3175, lias-1, Y77E11A.12, mrps-16, mrpl-39, nduf-2.2, C15H11.11, smg-5, Y37E11B.5, eif-2gamma, col-2, F55A11.4, 2L52.2, H06I04.3,
eif-2Bepsilon, rpl-19, metl-2, Y45G5AM.7, Y54G11A.4, rad-54.L2, C26B2.7, W09D6.1, eif-3.C, nrde-4, rib-2, klp-19, Y73B3A.4, cki-2, cyp-33C2, mff-2, jmjd-4, lron-10, cdc-14, cey-2, prx-19, spe-41, Y69H2.7, ftt-2, rpoa-2,
C49H3.14, spe-6, ndua-13, vha-1, nath-10, Y59A8B.8, nucl-1, Y14H12B.2, smgl-2, ZK970.10, pfd-1, dna-2, 21ur-7173, knl-3, F55A3.7, vps-39, 21ur-13227, mig-22, T27C4.7, rpl-18, rpl-26, Y41E3.1, unc-61, Y87G2A.1, tap-1,
set-9, algn-5, rpn-9, C13G3.8, czw-1, rtfo-1, ddx-15, 21ur-13884, R02F2.7, Y41C4A.11, tag-266, lnp-1, lin-5, R04E5.t5, cav-2, Y49F6B.2, cuc-1, simr-1, dagl-2, ace-4, F31F7.5, erh-1, rpt-3, 21ur-252, vdac-1,
rpl-41.2, nduv-3, mdt-26, gss-1, linc-118, mrpl-16, C44B7.15, C34F6.18, dib-1, C08F8.13, nsf-1, lem-2, arid-1, tomm-40, R05G6.18, him-6, mei-1, C13C4.12, Y42H9AR.1, kbp-3, rps-28, 21ur-12872, Y106G6H.16, pfd-5, nxt-1,
dcn-1, lron-12, haf-3, C29H12.2, F57C2.5, D1046.2, rps-11, symk-1, metl-1, ndx-6, such-1, K05C4.2, gbas-1, R186.3, Y32G9A.2, F49A5.10, Y37E11B.1, Y67H2A.7, Y40A1A.2, rpb-3, trm-61A, nduc-2, Y79H2A.4, T23B5.4, F26E4.16,
nhr-142, gcn-2, C33C12.11, tofu-5, supr-1, F47E1.10, C49F5.6, Y54G9A.17, C27F2.9, tmem-120, W08F4.3, panl-3, linc-131, T26C11.10, vha-17, F09C8.6, T28A8.6, wdr-46, F10D11.2, F59A3.14, F44E2.8, rab-1, npp-12, 21ur-12202, F26F4.8,
T22C1.1, hxk-2, Y80D4G.1, 21ur-7586, pir-1, F52D10.9, rps-17, W08F4.11, cdk-1, 21ur-12373, R02F2.1, snr-2, 21ur-3774, C35B1.2, Y37E11AM.2, D1065.8, M01E5.2, dnj-27, xpa-1, adal-1, maea-1, Y67D2.10, R12E2.13, F54D5.2, pas-7,
ZK40.5, ric-8, C16A11.2, F52D10.12, mir-8201, Y39E4B.10, hasp-1, Y47G6A.25, men-1, daf-15, Y47H9C.14, csa-1, lex-1, bop-1, nse-4, fust-1, ints-6, cdc-25.2, F28C1.1, spo-11, rpl-31, F25B4.4, Y71F9AR.2, T24B8.7, set-2,
C34F11.13, sart-3, ivph-3, Y32G9A.13, rpb-5, F36H9.4, T02G6.t1, Y37A1B.330, F36A2.9, F10E7.5, Y66D12A.10, skn-1, T28D9.1, zipt-1, 21ur-9266, his-64, ucr-1, tat-4, T24D1.6, gcp-2.1, mage-1, fbxa-146, rec-1, ints-3, air-1,
cdk-11.1, wshc-4, srr-10, F37A4.1, spdl-1, isp-1, R07E4.5, rfc-1, nhr-47, K04G2.7, mcm-3, cls-3, Y38F2AL.11, hars-1, timm-23, anr-45, lsm-3, srh-16, K07B1.7, R05G6.4, K11H12.8, tin-13, dnbp-1, mrps-17, fbxc-23,
esyt-2, unc-16, trr-1, cdc-73, pnpt-1, tag-123, gla-3, C41D11.3, wwp-1, gpr-2, adr-1, Y57G11C.1145, T28D9.11, ceh-99, F29G9.10, C54D10.10, dnj-19, W02H5.17, bmy-1, 21ur-4578, dsb-1, C15C6.3, Y110A2AL.17, pab-1, T02B11.8,
R11A8.1, C39F7.7, R11H6.5, F28D1.13, Y39G8B.2, Y39A1A.22, C01G10.7, nbet-1, pdhb-1, spn-4, Y105C5A.1272, smn-1, rha-2, cyc-2.1, T12E12.44, F15D4.5, sdc-1, mec-6, maa-1, 21ur-7304, F53F8.5, mrck-1, capg-2, 21ur-9750, 21ur-1133,
air-2, F54D8.6, act-1, H41C03.3, ubc-9, Y92H12BR.2, C49H3.12, nol-14, rsa-1, sas-5, F59A7.8, tre-1, nurf-1, F22B3.15, F26F2.7, sls-2.15, attf-3, patr-1, F58H1.3, K07C5.13, pold-2, F39B2.14, R05H5.3, inf-1, WBGene00195249,
mbtr-1, F40F4.7, gon-14, emr-1, vrk-1, gyg-2, brc-1, mel-32, F08G5.11, W03C9.5, B0250.19, D2030.11, fog-1, B0303.4, fbxa-90, fli-1, H37A05.5, npp-18, exo-3, nst-1, 21ur-11634, 21ur-15547, sec-12, smg-8, suco-1,
mcrs-1, his-63, C02B10.4, fbxa-123, metl-6, R07B7.2, dnc-2, C27C12.1, eel-1, 21ur-8911, Y54F10BM.13, Y48G8AL.18, ari-1.4, cah-1, ctr-9, pqn-80, T23F6.3, F29D10.7, zyg-1, C14B9.15, rpl-13, rsa-2, F54B11.8, rpl-34, H35B03.2,
swsn-3, top-2, rpl-27A, citk-1, Y43F8B.6, C39F7.5, 21ur-719, W04A8.6, kin-10, snap-1, F43D9.8, gcna-1, unc-85, tim-1, rpn-6.1, tofu-1, Y65A5A.25, C31E10.5, C36E6.2, vha-9, F49C12.12, dnc-1, F53G12.12, pcaf-1, K07C5.2,
his-73, rpn-2, rps-25, C09G5.7, slc-25A42, ymel-1, F26F4.14, 21ur-12103, F33G12.7, hinf-1, ubl-5, R07E4.3, C45B11.8, duo-1, B0207.6, daf-31, srx-11, acl-2, sds-22, F53B3.11, M117.3, kle-2, srh-170, F36D3.1, madf-11,
chk-1, atx-2, Y37E11B.11, pqn-59, mog-3, elmd-1, citk-2, mcm-3AP, rpb-2, kup-1, T10E9.2, tdp-1, pdi-3, wapl-1, Y53C12A.11, ttb-1, T21E3.2, F52E10.8, mogs-1, tag-296, B0457.14, Y48A6C.8, dpl-1, E02C12.16, K07C11.11,
wrm-1, lpd-6, cec-8, 21ur-4143, linc-4, mdt-19, fdx-2, Y54E10A.11, tsfm-1, ttc-7, strm-1, ribo-1, Y54G11A.14, F20H11.4, F31F7.6, pole-4, B0035.15, mpst-1, mrg-1, utp-20, pmp-3, eef-1B.2, mgrn-1, alh-1, math-2,
F11A10.6, cyp-25A4, aagr-3, adpr-1, rsp-3, cey-3, wbp-11, rnr-2, rpl-3, srg-36, uev-1, 21ur-15061, hrde-1, prmt-9, ama-1, JC8.17, 21ur-13866, gei-14, F13G3.7, R151.11, K11H12.13, C26C6.14, set-21, K02A11.12, ppm-1.H,
H27M09.5, strl-1, C26D10.4, wbp-4, M03D4.78, cyc-1, hpo-2, C26F1.13, C24A1.5, 21ur-4847, swsn-7, Y54E5B.2, Y87G2A.16, gtap-2, dpy-30, W03F9.2, rbx-2, F10E9.11, clec-87, nosr-1, R11F4.1, T11G6.5, F54D5.22, rps-15A, clec-140,
sls-2.8, stc-1, hcp-3, T23H2.3, W09D6.t2, ZK632.4, eif-3.G, mdh-2, ints-4, edc-4, T05H10.1, Y59E9AL.36, F19F10.11, K09B11.12, Y17G7B.18, eif-2Balpha, atad-3, rft-2, K11H12.12, Y38F2AR.3, abce-1, coa-5, tmed-10, Y18D10A.29, F54D5.9,
tbb-1, M04F3.5, xpo-3, Y71F9AL.19, 21ur-11580, Y105C5A.1268, map-1, pbs-2, W04C9.2, C24H10.4, B0041.9, T10B11.6, ucr-2.1, F22G12.4, daf-10, M04B2.12, ZK1236.12, F54A3.10, C03H5.6, smgl-1, C47G2.4, F44E5.6, cpt-2, Y39G10AR.9, cdk-7,
taf-8, ppm-1.D, K12H4.5, set-16, sqv-3, morc-1, C30H6.9, 21ur-15030, ddi-1, F37F2.4, eif-2beta, lhpp-1, famh-136, rpl-23, R06C1.4, R53.9, ZK945.12, madf-2, sti-1, ani-1, Y66D12A.21, ing-3, zipt-7.2, rpoa-12, cpf-2,
F52C12.6, 21ur-14559, Y116A8C.30, Y54E5A.5, F08G5.20, Y61A9LA.10, nrd-1, mzt-1, ZC328.5, Y71A12B.31, K02F2.11, mdf-2, pas-6, atg-9, mrps-23, Y38F2AL.8, wdr-48, swsn-9, fbxa-63, Y47G6A.14, Y53C12B.8, psf-1, Y50D4A.3, pigm-1, F45E12.5,
saps-1, mrps-7, T20B12.3, Y53F4B.9, sre-40, his-37, vha-7, Y44A6C.4, C08H9.16, nhr-85, W04D2.4, rps-24, C43G2.t1, smc-4, VW02B12L.t1, cox-5B, K08F4.3, C36A4.12, sin-3, cpi-2, Y71F9B.6, npp-15, F49D11.t2, Y119D3B.12, his-72,
rbm-25, chaf-1, K08D10.13, D2023.6, mre-11, dnj-9, wdr-60, gras-1, col-8, ucr-2.3, F58B6.9, F13A7.14, Y65B4A.8, bcl-7, F26D11.12, trm-2A, T24G10.2, thoc-5, R166.11, LLC1.120, C13A10.1, sut-6, taf-4, Y75B8A.23, rsp-6,
nduf-11, sls-2.2, tag-196, sel-9, npp-21, F54E12.2, T19C3.6, Y92H12A.5, lpd-2, Y75B8A.19, 21ur-3524, F13H10.11, F53H4.6, R08C7.19, lin-23, nsun-1, Y18H1A.9, F44E7.17, ggtb-1, tns-1, Y67H2A.2, frg-1, C47G2.3, mdt-18, cit-1.2,
Y116A8C.9, gln-6, sls-2.9, asb-2, Y43B11AR.7, F13H8.8, nduf-6, rgs-5, dhs-3, spe-39, xpo-1, asg-1, dnj-22, rpia-1, aps-1, Y37A1B.332, W05B2.8, rad-51, glt-3, xnd-1, nhr-101, rpn-12, F28C6.11, chup-1, cdc-37,
pas-3, mir-4933, Y53F4B.44, slmp-1, lelo-1, 21ur-3363, B0495.9, mdf-1, Y53F4B.45, mrpl-28, allo-1, Y47D3A.14, Y55F3AR.2, gck-2, ets-6, trmt-10A, F57A10.2, T12G3.2, Y41E3.8, 21ur-3995, irk-3, prp-18, F52C6.13, 21ur-12712, Y48G9A.7,
tag-52, W08G11.6, Y71H2AL.2, ztf-17, CD4.8, par-2, rnf-1, ubxn-1, Y73B6BL.29, Y48G8AL.17, spig-13, elpc-2, vps-4, stt-3, F11C3.1, 21ur-9362, iff-2, Y38F2AR.16, moag-4, nhr-48, 21ur-13274, Y105E8B.7, ndua-5, W02D9.2, xnp-1,
frpr-14, him-1, F30A10.9, Y56A3A.28, R06F6.8, lsy-13, bbs-9, linc-27, T26C11.4, abhd-14, M01E5.t1, Y37E3.29, xbp-1, bra-2, rps-10, app-1, C30B5.2, swsn-6, rme-8, F52B11.5, B0250.14, uba-5, C47E8.15, mrpl-49, R53.4,
egl-30, lsm-7, idhg-1, 21ur-563, npp-5, par-3, 21ur-6488, npp-8, ciao-1, ifg-1, W03H9.2, hmg-20, mcm-4, src-1, prdh-1, K08F11.6, hmgr-1, Y69A2AR.32, pas-5, Y48A6C.1, Y39G8B.1, pqn-53, Y69A2AR.16, ppfr-4, oxi-1,
eelo-1, larp-5, B0250.15, vps-28, F25F2.1, rpl-7A, pqbp-1.1, ani-3, npp-7, Y67D2.2, F13H8.2, sams-3, nifk-1, F56C11.3, T06E6.1, F09E5.10, W08E12.7, exoc-7, chn-1, cids-2, T03F1.12, gop-1, Y55F3BR.6, mccc-1, fipp-1,
fzy-1, paqr-1, npp-10, rpl-38, C45B2.6, lin-61, mrps-35, mir-4932, gkow-1, rbg-2, Y75B12B.16, rplp-2.1, F23H11.2, let-504, C24A11.11, fbxa-197, car-1, snpc-1.3, rpl-30, fan-1, ddx-23, nssp-71, nduf-7, ZK370.10, F38G1.4,
mut-7, ucr-2.2, F33H2.2, F58G1.11, K07E3.1, K04C2.t2, eif-2Bdelta, vps-33.1, nol-58, R12C12.13, cec-3, aqp-12, ttc-4, zyg-11, set-17, ZK20.9, ucp-4, abi-1, 21ur-4098, cri-3, toe-1, wve-1, rsr-1, lst-5, F38A5.2,
usip-1, Y17D7C.3, C10H11.12, ubr-4, rps-12, 21ur-4586, pmlr-1, dnc-3, hach-1, H09I01.4, pygo-1, atg-18, Y65B4BL.3, K12H4.11, F13D12.5, his-4, hrpl-1, D2089.8, F45E4.6, nrde-2, mak-2, 21ur-11631, abhd-12, mys-1, D2024.4,
K08F4.14, Y53G8AR.1, crld-1, snu-66, T10B5.4, Y47G6A.34, K02E7.12, H28G03.9, F22B3.12, cgh-1, linc-92, F54D12.18, algn-13, metl-17, ccnk-1, mix-1, W09D6.9, aman-2, swp-1, F54D8.8, algn-10, ZK994.7, spcs-2, zoo-1, rpr-1,
dut-1, Y97E10AL.4, mif-1, rpac-19, wdr-20, mpdu-1, icln-1, eat-2, dog-1, F54D8.7, kin-35, Y40H7A.15, spot-1, M02E1.1, gsr-1, ubc-19, Y82E9BR.30, his-67, K06H7.7, rrf-2, hpo-18, K07C5.3, syp-4, F53G12.16, Y59C2A.2,
Y43F4B.10, pfd-6, ire-1, F26D11.13, gei-4, B0336.16, rsd-3, Y97E10AR.6, tag-77, F26A1.1, snr-3, eif-4A3, hrpu-1, Y43F8C.22, agt-2, ceh-92, Y54G2A.28, W09G3.8, R01H2.8, pars-2, fkb-1, seip-1, pvf-1, syx-5, K04C2.9,
Y50D4A.1, B0524.6, ostb-1, psme-4, rpt-1, 21ur-2137, cyp-31A1, erd-2.2, Y48C3A.25, madf-8, teg-4, uvs-1, F02E9.3, ccdc-47, R10E11.9, gfl-1, ant-1.1, chaf-2, cccp-1, ubc-18, F59C6.18, dnj-13, evl-14, Y38E10A.22, nkcc-1,
T08G2.5, srh-36, F52D10.7, T11F9.10, eif-3.J, rer-1, exos-4.1, K08D12.3, F39H2.3, F33H2.3, F21F3.7, C14B9.10, hda-1, F56F3.10, Y65A5A.t1, F55F10.1, Y50D4C.2, T22D1.19, flap-1, W02F12.11, W02H5.11, cdkr-3, F44E7.9, Y34D9A.3, ppfr-2,
skih-2, T28D6.6, cul-5, nmat-2, F01D5.12, F57C9.4, mrpl-55, ave-1, clec-53, mter-4, D1007.3, bag-1, ego-2, mam-2, ddx-17, Y66D12A.19, ncbp-1, npp-16, Y75B8A.59, C50A2.3, spg-7, lin-46, W03B1.9, selt-1.1, haf-2,
ubc-12, bmk-1, R07G3.7, Y54E10A.10, tmed-12, eelo-2, grif-1, rbm-3.2, islo-1, ran-4, tag-267, viln-1, Y41D4A.6, sup-35, ZK40.4, Y49E10.36, C47G2.14, pole-1, 21ur-7109, T07F10.3, cest-5.1, tcab-1, snpc-4, ril-2, R08D7.8,
ubxn-2, R10E4.11, C45G9.11, clsp-1, grp-1, mrt-2, srrt-1, Y46G5A.40, haps-1, npp-9, ckb-4, ska-3, unc-93, acdh-13, H14A12.3, moa-2, mrpl-58, pdr-1, hop-1, gmpr-1, F57B9.1, Y24D9A.9, cct-2, E03H4.9, K04G7.1,
Y51H7C.7, Y76B12C.3, F44E2.4, B0511.12, spd-5, 21ur-12380, M01E5.4, M04B2.4, F44E5.13, T26G10.7, Y39B6A.49, fbxa-66, pqn-20, kcmf-1, tomm-20, F42A10.5, F27D4.6, 21ur-6739, kbp-1, 21ur-8615, spd-1, 21ur-9710, W03C9.2, linc-78, pdi-6,
dis-3, dad-1, mtr-4, atp-4, wdfy-2, T13F2.6, atp-5, 21ur-13301, cul-3, 21ur-13511, Y82E9BR.t1, D2030.8, egg-1, szy-4, eif-3.H, C50B6.3, pgam-5, lem-4, C34C12.7, npp-22, klp-18, mans-4, T02E1.2, psf-3, B0361.3,
21ur-13751, B0393.10, act-2, F59A2.5, Y53C10A.6, lem-3, Y57A10A.13, C36E8.11, B0457.2, Y116A8A.6, mdh-1, F56B3.3, C26F1.14, H06I04.8, vha-13, nra-2, F56F3.11, fars-1, ndua-2, kin-14, F32D1.3, mtm-10, mecr-1, polk-1, impt-1,
F44E2.7, nasp-2, ubh-4, H35N09.2, C18B2.4, F40F8.11, linc-143, 21ur-9498, vps-15, cct-3, rnp-6, C08F11.7, Y57G11C.3, F08B6.1, atp-1, cpr-6, C44B7.11, Y23H5A.9, pas-1, bath-41, R151.12, golg-4, T26E3.4, Y76B12C.6, usp-39,
F53E10.6, cyn-10, ZK795.2, C34D4.10, vhp-1, Y38E10A.33, M110.3, cup-2, spk-1, scc-1, marb-1, H06I04.9, F13G3.10, icp-1, Y71F9AL.9, cpf-1, sftb-6, R03H10.6, cpg-2, gsox-1, gen-1, B0495.5, K10D2.5, C35E7.4, pri-1,
hmg-1.2, B0019.2, mrp-5, T10B5.13, ZC404.1, F56D2.2, cct-4, sas-7, hid-1, 21ur-13177, C08F11.6, F08F8.10, C46C2.12, sec-61.G, npp-20, T24B8.10, 21ur-8158, tiar-1, cmtr-2, Y50D4A.5, pkhm-2, nuo-1, Y55D9A.2, polh-1, hsp-3,
F26E4.3, VC5.2, F19B10.1, rsp-5, dars-1, cox-6A, M57.1, F01D4.5, Y82E9BR.19, ZK973.8, epg-6, sdz-1, E01A2.9, wrb-1, his-3, T04A8.8, ZK686.2, T27F7.8, Y45F10D.7, haf-6, fahd-1, Y50C1A.2, srpa-68, R04E5.t6, tbc-3,
Y48G1A.1, fars-3, vars-1, Y44A6C.1, obr-4, cct-1, agl-1, K02E7.10, W08F4.1, M70.5, hxk-3, CD4.11, C18B12.4, Y41E3.20, 21ur-13808, cpg-8, Y39A3B.7, ipla-1, npp-11, mir-52, elb-1, K08F11.7, 21ur-13468, uba-2, Y37E3.27,
lin-25, erm-1, Y37A1B.331, zyg-9, C03H5.5, trpp-10, Y92H12BR.3, cyl-1, cct-5, mett-10, nuaf-1, cyn-4, rad-23, amx-3, mrpl-15, bub-3, B0393.5, txbp-3, cav-1, F01G4.6, F29D10.6, baf-1, rbg-3, intk-1, C18E9.5,
sars-2, cor-1, ify-1, dnj-20, lin-38, C37A2.8, ehbp-1, mcd-1, W09B6.4, swsn-2.2, vps-20, C53A5.18, B0284.3, aps-3, nep-26, trap-2, dot-1.1, F29C4.9, ZK418.5, F43C11.14, atg-16.2, C45B11.9, usp-46, piit-1, F38A1.8,
21ur-5015, C54E4.10, mcm-10, athp-1, ZK20.8, ceh-38, M106.8, F53H1.3, M142.5, spin-4, ins-21, B0205.15, wht-3, cox-6C, ergi-3, hpo-29, ptp-3, tofu-7, msh-2, rad-50, dhhc-4, ztf-28, eif-2Bgamma, hsp-110, acs-13,
phm-2, garr-1, parp-1, 21ur-11261, mrps-18C, K07E8.7, copz-1, apg-1, dhhc-11, 21ur-11747, nop-1, rilp-1, disl-2, W08F4.21, rml-1, tag-272, D1081.4, smc-5, M01G5.1, str-90, ivns-1, rpl-21, F27D4.7, usp28, mir-250,
T19A5.8, F18E2.11, atg-3, mtx-1, idhb-1, F54E7.11, rpn-1, sut-1, Y55F3BL.6, rbm-7, tag-342, 21ur-2272, sec-16A.1, sas-1, Y56A3A.31, T23B3.1, cdk-5, C18A3.3, W04C9.6, C01F6.14, sdhb-1, slr-2, Y42H9AR.4, mdt-22, C54G4.7,
K06A5.2, H14E04.2, 21ur-12423, C06E2.5, B0212.3, H27M09.6, mir-353, M02D8.3, C17C3.23, Y62E10A.20, rsp-1, C49H3.3, ash-2, mrps-6, K08D10.15, 21ur-2025, ifet-1, pcn-1, grwd-1, dlc-1, pph-4.2, B0205.12, dph-2, rcor-1, F32D8.13,
21ur-8646, cyb-1, mel-46, gid-1, nol-56, 21ur-9200, dscc-1, R06F6.12

Factor: lin-9 (Protein lin-9)
